Organism: Caenorhabditis elegans
Source: Alliance of Genome Resources disease annotations
Evidence codes: IEA electronic annotation

Associated genes (1):
- rpc-2 (DNA-directed RNA polymerase subunit beta): implicated via orthology, IEA based on POLR3B (Hsa)

Disease: hypomyelinating leukodystrophy 8
A hypomyelinating leukodystrophy characterized by autosomal recessive inheritance of early childhood onset of cerebellar ataxia, mild intellectual disabilities associated with diffuse hypomyelination and variable development of oligodontia and/or hypogonadotropic hypogonadism that has material basis in compound heterozygous mutation in the POLR3B gene on chromosome 12q23.
Identifier: DOID:0060797
Synonyms: 4H leukodystrophy 2; cerebellar hypoplasia with endosteal sclerosis; endosteal sclerosis-cerebellar hypoplasia syndrome; HLD8; hypomyelinating leukodystrophy 8 with or without oligodontia and-or hypogonadotropic hypogonadism
Parent terms: is a autosomal recessive disease; is a cerebellar ataxia; is a hypomyelinating leukodystrophy; is a osteosclerosis; is a Neurodevelopmental Disorders
